# resistance to chemicals: decreased (tert-butyl hydroperoxide)

Organism: Candida albicans SC5314
Source: Candida Genome Database phenotype annotations

Genes whose perturbation gives this phenotype (8):
- PRX1 (thioredoxin peroxidase): null, homozygous diploid, classical genetics PMID:22392610
- WSS1: null, homozygous diploid, classical genetics PMID:37080389; reduction of function, homozygous diploid, classical genetics, phenocopies null mutant PMID:37080389
- PPZ1 (salt homeostasis regulator): null, homozygous diploid, classical genetics, in the presence of iron, both in planktonic form and biofilms PMID:39709149; null, homozygous diploid, classical genetics PMID:22750657
- ADH1 (Adh1p): null, homozygous diploid, classical genetics PMID:24607541
- REV1: null, homozygous diploid, classical genetics PMID:40671667
- RAD32 (DNA-directed DNA polymerase eta): null, homozygous diploid, classical genetics PMID:29907984
- POL32 (DNA polymerase delta subunit): null, homozygous diploid, classical genetics PMID:36601868; reduction of function, homozygous diploid, classical genetics PMID:36601868
- RAD51 (recombinase): null, homozygous diploid, classical genetics PMID:37080389

Parent terms: is a resistance to chemicals: decreased
